Organism: Drosophila melanogaster
Source: Gene Ontology annotations
Aspect: cellular component
Evidence codes: IBA biological aspect of ancestor; IDA direct assay; ISS sequence or structural similarity; TAS traceable author statement

Genes annotated directly (9):
- Alg1 (ALG1, chitobiosyldiphosphodolichol beta-mannosyltransferase): is active in, ISS
- Alg13 (Alg13 UDP-N-acetylglucosaminyltransferase subunit): is active in, ISS
- Alg2 (ALG2, alpha-1,3/1,6-mannosyltransferase): is active in, ISS
- Ddrgk1 (DDRGK domain containing 1): is active in, TAS PMID:37086384
- Spp (Signal peptide peptidase): is active in, IBA
- SppL (Signal peptide peptidase-like): is active in, IBA
- sws (swiss cheese): is active in, TAS PMID:25574898
- THADA (THADA): is active in, IDA PMID:28399403
- Use1 (Unconventional SNARE in the ER 1): located in, ISS

Further genes annotated to more specific terms (1):
RpS26

GO term: cytoplasmic side of endoplasmic reticulum membrane
The leaflet of the endoplasmic reticulum membrane that faces the cytoplasm, including any protein embedded in, attached to, or peripherally associated with it.
Identifier: GO:0098554
Parent terms: is a cytoplasmic side of membrane; part of endoplasmic reticulum membrane
Child terms with annotated genes: cytoplasmic side of rough endoplasmic reticulum membrane (1)
